# 6,4'-DIHYDROXYFLAVONE

Organism: Homo sapiens
Source: DGIdb

Targets (8):
- SENP7 (SUMO specific peptidase 7): DTC
- SENP6 (SUMO specific peptidase 6): DTC
- RAB9A (RAB9A, member RAS oncogene family): DTC
- SENP8 (SUMO peptidase family member, NEDD8 specific): DTC
- BRCA1 (BRCA1 DNA repair associated): DTC
- CASP3 (caspase 3): DTC
- HPGD (15-hydroxyprostaglandin dehydrogenase): DTC
- CYP3A4 (cytochrome P450 family 3 subfamily A member 4): DTC
